# tolerance induction

Organism: Homo sapiens
Source: miEAA, miRPathDB GO Biological process mature

microRNAs (4):
hsa-miR-21-5p, hsa-miR-153-3p, hsa-miR-590-5p, hsa-miR-18a-5p
